Relations of Saccharomyces cerevisiae MRP1 in curated interaction databases, through Pathway Commons

MRP1 interacts with ACO1 (IntAct) [PMID 22034500]; ADH2 (IntAct) [PMID 22034500]; ADH3 (IntAct) [PMID 22034500]; BAT1 (IntAct) [PMID 22034500]; BAT2 (IntAct) [PMID 22034500]; CCR4 (BioGRID) [PMID 29158339]; COQ9 (BioGRID) [PMID 28539364]; COX20 (BioGRID) [PMID 27550809]; EHD3 (IntAct/BioGRID) [PMID 11805826, 16429126]; ENO1 (IntAct) [PMID 22034500]; HEM1 (IntAct) [PMID 22034500]; IDH1 (IntAct) [PMID 22034500]; IDH2 (IntAct) [PMID 22034500]; IMD3 (IntAct) [PMID 16429126]; LEU1 (IntAct) [PMID 22034500]; MDH1 (IntAct) [PMID 22034500]; MRM1 (IntAct) [PMID 22034500]; MRPL15 (IntAct) [PMID 22034500]; MRPL17 (IntAct) [PMID 22034500]; MRPL23 (IntAct) [PMID 22034500]; MRPL28 (IntAct) [PMID 22034500]; MRPL3 (IntAct) [PMID 22034500]; MRPL35 (IntAct) [PMID 22034500]; MRPL49 (IntAct) [PMID 22034500]; MRPL51 (IntAct) [PMID 22034500].
MRP1 interacts with MRPS12 (IntAct) [PMID 16429126, 16554755]; MRPS16 (IntAct/BioGRID) [PMID 16429126, 16554755]; MRPS17 (IntAct) [PMID 16429126, 16554755]; MRPS28 (IntAct) [PMID 16429126, 16554755]; MRPS35 (IntAct/BioGRID) [PMID 16429126, 16554755, 22034500]; MRPS5 (IntAct/BioGRID) [PMID 11805826, 16429126, 16554755]; MRPS9 (IntAct) [PMID 16429126, 16554755, 22034500]; NAB2 (BioGRID) [PMID 19840948]; ORC1 (BioGRID) [PMID 20595233]; PGK1 (IntAct) [PMID 22034500]; PSD2 (IntAct) [PMID 16429126]; PUS7 (IntAct) [PMID 16429126]; RPL13A (IntAct) [PMID 22034500]; RPL32 (IntAct) [PMID 22034500]; RPS5 (IntAct) [PMID 22034500]; SDH1 (IntAct) [PMID 22034500]; SSA1 (IntAct) [PMID 16429126]; SSA2 (IntAct) [PMID 16429126, 19536198, 22034500]; TAF3 (IntAct) [PMID 16429126]; TAF5 (IntAct/BioGRID) [PMID 21734642]; TAN1 (IntAct) [PMID 16429126]; TIF1 (IntAct) [PMID 22034500]; TPI1 (IntAct) [PMID 22034500]; UTP20 (IntAct) [PMID 16429126].
MRP1 is in a complex with EHD3 (IntAct) [PMID 14681455, 25609543, 28154081]; MRPS12 (IntAct) [PMID 14681455, 25609543, 28154081]; MRPS16 (IntAct) [PMID 14681455, 25609543, 28154081]; MRPS17 (IntAct) [PMID 14681455, 25609543, 28154081]; MRPS28 (IntAct) [PMID 14681455, 25609543, 28154081]; MRPS35 (IntAct) [PMID 14681455, 25609543, 28154081]; MRPS5 (IntAct) [PMID 14681455, 25609543, 28154081]; MRPS9 (IntAct) [PMID 14681455, 25609543, 28154081].